Equisetum arvense: curated Gene Ontology annotations
Source: UniProt-GOA
Evidence codes: ISS sequence or structural similarity

mitochondrial inner membrane (cellular component, GO:0005743)
- QCR8 (Cytochrome b-c1 complex subunit 8): located in, ISS
